# ZNF257 (zinc finger protein 257)

Organism: Homo sapiens
Source: ChEA3 tissue library, muscle
Content: genes co-expressed with the factor in samples of this tissue

Co-expressed genes (300):
SPATA31C1, PRLHR, AC105339.1, RP11-52B19.10, TPM4P1, CFHR3, FFAR1, OR4F13P, ADAM3A, GRAMD4P7, ZNF157, AC027612.3, UGT2B15, AL023875.1, SPATA31A7, NOTO, AF111168.1, ERICH3, AC017081.1, AC017081.3, GPR26, AKR1D1, ANKRD62, CIBAR1P2, ECT2L,
HADHAP1, RP11-438L7.3, ST13P13, TMEM78, NPM1P37, RP11-577H5.1, UBE3AP2, INSL3, AC010412.1, AC022405.1, ABCC11, BTF3P12, RP4-764D2.1, TPT1P10, EIF4BP5, HMGB1P8, HSPA8P14, RP11-744H18.1, RP11-133N21.7, RP11-280O24.3, RP11-467H10.1, TPT1P5, HERC2P10, TPM3P6, ATP1B1P1,
RP11-295P9.2, RPL5P23, AC064850.4, RP11-346M5.1, NDE1P2, RP11-480I12.9, CTC-543D15.1, HSP90AB4P, TNPO1P2, RP11-643G16.4, GAPDHP72, NPM1P25, CASP16P, HNRNPA1P14, HMGB1P14, TNPO1P1, ZNF876P, HSPD1P16, CH17-260O16.1, AC017035.2, DBIL5P2, CCDC27, YWHAEP5, HNRNPLP2, ATP5F1AP2,
GAPDHP74, SLC25A3P2, ZNF90P3, GAPDHP76, SDR16C6P, PARP1P1, TPT1P14, EEF1B2P1, HSPA9P1, RP11-328C8.2, HMGB1P11, TPI1P3, PMCHL1, RPSAP6, RPL10AP1, HSPB9, EEF1B2P7, HNRNPA1P53, RPSAP21, RPL7P52, GAPDHP25, AC026248.1, GTF2IP5, EEF1B2P4, RPSAP47,
ATP5F1AP3, RP11-379K17.5, EEF1A1P30, TPT1P12, TFF2, RP11-439L8.2, RPS4XP14, RPS4XP1, ADGRE4P, ATP5PDP4, CTD-2270N23.1, IPO8P1, CYP21A2, YBX1P10, HMGB1P39, GAPDHP70, NPM1P27, HMGB1P3, CCT8P1, NPM1P26, RPL5P30, RPL24P7, AC139143.2, RGPD3, AP000687.1,
ST13P15, TPT1P4, STMND1, SKP1P1, EEF1GP3, GAPDHP65, SEC14L1P1, RP4-682C21.2, BNIP3P37, RPL5P4, RP11-927P21.5, RPL7AP60, RP11-294O2.1, RPL23AP48, AP006285.1, AP006285.2, DLEC1, RP11-767N6.2, KCNG4, GAPDHP61, NBPF2P, PRAM1, ST13P5, BMS1P8, FTH1P7,
EEF1A1P32, RPSAP14, RP11-281O15.7, SERBP1P5, RP11-516A11.1, RP11-216N14.7, RP5-875O13.6, RP11-570L14.1, SUCLA2P1, RPL5P24, RPL23AP32, HSP90B2P, SERBP1P6, RP11-364B6.2, HNRNPA1P35, EIF3EP1, EIF4A2P3, ACOXL, RP11-64K7.1, HNRNPA1P50, VWFP1, GAPDHP73, PADI1, RP11-33O4.2, GOT2P2,
ACTG1P21, RP11-278C7.1, XKR5, HNRNPA1P16, GOT2P3, CH17-12M21.1, RP11-1H15.1, RPL23AP18, HSPA8P4, HMGB1P31, TBX6, PRR19, HNRNPKP1, PRDX3P1, NPM1P29, RPL7P11, KCNAB3, MKRN9P, RP11-1348G14.1, RP11-507E23.1, RP11-75L1.2, TERB1, SDR42E1, RP11-259P15.3, RPL6P29,
KLK10, ALDOAP1, RPL9P31, UBBP2, CTA-351J1.1, ZNF681, AC109486.1, NDUFA9P1, BMS1P15, RP11-583F2.1, ALDOAP2, RP11-297L17.6, RP13-104F24.3, RPL21P135, RP11-144C15.2, RPL7AP30, AC111200.2, EEF1B2P3, HSPD1P1, RP11-275F13.3, RPL5P29, RP11-326A19.5, ACTG1P12, CAP2P1, PEAK3,
TBC1D30, DNAH9, EEF1A1P25, RPL23AP58, COX6B2, RP11-553P9.1, RPL19P20, ACTG1P14, AC000089.3, RP11-228M15.1, MS4A10, RPS7P11, RPL10AP6, HSPA8P1, AC010240.2, RP11-618N24.1, RPL7P7, AICDA, RPL10L, PDCD6IPP2, CTD-2561J22.2, RP1-145M24.1, AMD1P4, GGNBP1, ANKRD30B,
PIPSL, AC019181.3, RPS7P7, EEF1A1P14, ACKR2, RPL4P6, CYCSP45, NPIPA3, OBSCN-AS1, RP3-403A15.5, HSPA8P8, AC004985.12, RINL, DIRAS2, RPL23AP64, TAS2R4, NEK5, BMS1P10, NBPF7P, RPSAP36, GAPDHP69, RP11-378G13.2, CTB-52I2.4, EEF1GP5, ZNF492,
RP4-814D15.2, AC009245.3, TPI1P1, EEF1A1P19, HSPA8P9, HSP90AA6P, CTD-2010I16.1, MOGAT3, PSMC1P2, PLEKHS1, FTH1P8, MYL10, HSPA8P5, GAPDHP46, SMG1P6, RPL7P23, LA16C-3G11.7, RPS14P8, FTH1P16, RPL13AP3, TPT1P9, DMBT1L1, VWA5B1, HERC2P4, RP11-146N23.1
